Organism: Danio rerio
Source: Gene Ontology annotations
Aspect: molecular function
Evidence codes: IBA biological aspect of ancestor; IDA direct assay

Genes annotated directly (1):
- camk1b: enables, IDA PMID:31071303

Genes annotated directly: enables, IBA (4):
- mob2b
- epob (erythropoietin b)
- gprc5ba (G protein-coupled receptor, class C, group 5, member Ba)
- epoa (erythropoietin a)

Further genes annotated to more specific terms (21):
dbf4b, stradb, strada, alkal2b, ccnt1, nrg1, alkal1, ccnk, parp6b, nbn, rictora, ccnt2a, cks2, si:dkeyp-92c9.2, cdk5r1b, ccnyl1, alkal2a, grm1b, etaa1b, rictorb, tpx2

GO term: protein kinase activator activity
Binds to and increases the activity of a protein kinase, an enzyme which phosphorylates a protein.
Identifier: GO:0030295
Parent terms: is a kinase activator activity; is a protein kinase regulator activity
Child terms with annotated genes: protein tyrosine kinase activator activity (5); protein serine/threonine kinase activator activity (16)
